Organism: Mus musculus
Source: RegNetwork

Targets (3):
- Cdkn1a (cyclin dependent kinase inhibitor 1A)
- Mmp9 (matrix metallopeptidase 9)
- Vegfa (vascular endothelial growth factor A)

Regulator: Maz (MYC-associated zinc finger protein (purine-binding transcription factor))
